# chromosome 1q21.1 deletion syndrome

Organism: Mus musculus
Source: Alliance of Genome Resources disease annotations
Evidence codes: IEA electronic annotation

A chromosomal deletion syndrome that has material basis in a contiguous deletion of the 1q21.1 region on chromosome 1 and is characterized by an increases the risk of delayed development, intellectual disability, physical abnormalities, and neurological and psychiatric problems.

Associated genes (8):
- Fmo1 (flavin containing monooxygenase 1): implicated via orthology, IEA based on Fmo2 (Dme)
- Fmo13 (flavin containing monooxygenase 13): implicated via orthology, IEA based on Fmo2 (Dme)
- Fmo2 (flavin containing monooxygenase 2): implicated via orthology, IEA based on Fmo2 (Dme)
- Fmo3 (flavin containing monooxygenase 3): implicated via orthology, IEA based on Fmo2 (Dme)
- Fmo5 (flavin containing monooxygenase 5): implicated via orthology, IEA based on Fmo2 (Dme)
- Fmo6 (flavin containing monooxygenase 6): implicated via orthology, IEA based on Fmo2 (Dme)
- Fmo9 (flavin containing monooxygenase 9): implicated via orthology, IEA based on Fmo2 (Dme)
- Gm4847 (predicted gene 4847): implicated via orthology, IEA based on Fmo2 (Dme)

Identifier: DOID:0060411
Synonyms: 1q21.1 contiguous gene deletion; 1q21.1 Deletion; 1q21.1 Microdeletion; 1q21.1 microdeletion syndrome; chromosome 1q21.1 deletion syndrome, 1.35-Mb
Parent terms: is a chromosomal deletion syndrome; is a Macrocephaly; is a Multiple Abnormalities
